GO term: contractile ring
Species: Homo sapiens
Database: Gene Ontology annotations
Description: A cytoskeletal structure composed of filamentous protein that forms beneath the membrane of many cells or organelles, in the plane of cell or organelle division. Ring contraction is associated with centripetal growth of the membrane that divides the cytoplasm of the two daughter cells or organelles.
Identifier: GO:0070938
Parent terms: is a cellular anatomical structure
Child terms with annotated genes: actomyosin contractile ring (4)
Aspect: cellular component
Evidence codes: IBA biological aspect of ancestor; IDA direct assay; IEA electronic annotation

Genes annotated directly (7):
- ALKBH4 (alkB homolog 4, lysine demethylase): is active in, IBA | located in, IDA PMID:23673617
- PDXP (pyridoxal phosphatase): colocalizes with, IDA PMID:15580268
- PRC1 (protein regulator of cytokinesis 1): located in, IDA PMID:17409436
- UTRN (utrophin): colocalizes with, IDA (part of platelet) PMID:16803572
- DAG1 (dystroglycan 1): located in, IDA PMID:18341635
- BLOC1S6 (biogenesis of lysosomal organelles complex 1 subunit 6): is active in, IEA
- KIF20B (kinesin family member 20B): located in, IDA PMID:17409436

Further genes annotated to more specific terms (4):
- ANLN (anillin, actin binding protein)
- MAEA (macrophage erythroblast attacher, E3 ubiquitin ligase)
- MYH9 (myosin heavy chain 9)
- RTKN (rhotekin)
